neurodevelopmental disorder with microcephaly, absent speech, and hypotonia
Xenopus tropicalis, Alliance of Genome Resources disease annotations

An autosomal recessive intellectual developmental disorder that is characterized by global developmental delay, hypotonia with virtually no motor skill acquisition, and profoundly impaired intellectual development with absent speech and that has material basis in homozygous or compound heterozygous mutation in the FLVCR1 gene on chromosome 1q32.

Identifier: DOID:0051030
Synonyms: NEDMISH
Parent terms: is a autosomal recessive intellectual developmental disorder; is a microcephaly; is a Muscle Hypotonia; is a speech disorder
Evidence codes: IEA electronic annotation

Associated genes (1):
- flvcr1 (FLVCR choline and heme transporter 1): implicated via orthology, IEA based on FLVCR1 (Hsa)
